CARBAMAZEPINE
Homo sapiens, Probes & Drugs

Targets (15):
- CHRNA4 (cholinergic receptor nicotinic alpha 4 subunit): inhibitor
- FZD8 (frizzled class receptor 8): allosteric modulator; biochemical pActivity 4.77; cellular pActivity 4.78
- LMNA (lamin A/C): biochemical pActivity 8.4
- NR1I2 (nuclear receptor subfamily 1 group I member 2): activator
- SCN10A (sodium voltage-gated channel alpha subunit 10): blocker, inhibitor; drug target
- SCN11A (sodium voltage-gated channel alpha subunit 11): blocker, inhibitor; drug target
- SCN1A (sodium voltage-gated channel alpha subunit 1): blocker, inhibitor; drug target
- SCN2A (sodium voltage-gated channel alpha subunit 2): blocker, inhibitor; drug target
- SCN3A (sodium voltage-gated channel alpha subunit 3): blocker, inhibitor; drug target
- SCN4A (sodium voltage-gated channel alpha subunit 4): cellular pActivity 4.28
- SCN5A (sodium voltage-gated channel alpha subunit 5): biochemical pActivity 4.33
- SCN7A (sodium voltage-gated channel alpha subunit 7): blocker, inhibitor; drug target
- SCN8A (sodium voltage-gated channel alpha subunit 8): blocker, inhibitor; drug target
- SCN9A (sodium voltage-gated channel alpha subunit 9): biochemical pActivity 4.66; cellular pActivity 4.66
- TSHR (thyroid stimulating hormone receptor): biochemical pActivity 5.2
